# TTN (titin)

Organism: Homo sapiens
Source: KEA3, mentha library
Content: binding partners from mentha

Interacting proteins (127):
- NEK9 (NIMA related kinase 9)
- HSPB2 (heat shock protein family B (small) member 2)
- DNAJB5 (DnaJ heat shock protein family (Hsp40) member B5)
- MAPK1 (mitogen-activated protein kinase 1)
- TCAP (titin-cap)
- NBR1 (NBR1 autophagy cargo receptor)
- CAPN3 (calpain 3)
- MED10 (mediator complex subunit 10)
- TRIM55 (tripartite motif containing 55)
- CDH1 (cadherin 1)
- TTC3 (tetratricopeptide repeat domain 3)
- RNF2 (ring finger protein 2)
- YWHAQ (tyrosine 3-monooxygenase/tryptophan 5-monooxygenase activation protein theta)
- ACTA2 (actin alpha 2, smooth muscle)
- SYNM (synemin)
- IGHG1 (immunoglobulin heavy constant gamma 1 (G1m marker))
- ESR1 (estrogen receptor 1)
- EGFR (epidermal growth factor receptor)
- SRPK2 (SRSF protein kinase 2)
- SUN2 (Sad1 and UNC84 domain containing 2)
- ABLIM2 (actin binding LIM protein family member 2)
- CCT6A (chaperonin containing TCP1 subunit 6A)
- MYBPH (myosin binding protein H)
- HSPA1B (heat shock protein family A (Hsp70) member 1B)
- DYRK2 (dual specificity tyrosine phosphorylation regulated kinase 2)
- MYC (MYC proto-oncogene, bHLH transcription factor)
- TTN (titin)
- MYCBP2 (MYC binding protein 2)
- SCO1 (synthesis of cytochrome C oxidase 1)
- MED26 (mediator complex subunit 26)
- YWHAZ (tyrosine 3-monooxygenase/tryptophan 5-monooxygenase activation protein zeta)
- RPL12 (ribosomal protein L12)
- ACTN4 (actinin alpha 4)
- FLNA (filamin A)
- DDX56 (DEAD-box helicase 56)
- TAB2 (TGF-beta activated kinase 1 (MAP3K7) binding protein 2)
- MYOM2 (myomesin 2)
- EWSR1 (EWS RNA binding protein 1)
- ATP5F1D (ATP synthase F1 subunit delta)
- MCRS1 (microspherule protein 1)
- DFFA (DNA fragmentation factor subunit alpha)
- ESR2 (estrogen receptor 2)
- GAN (gigaxonin)
- PUF60 (poly(U) binding splicing factor 60)
- OBSCN (obscurin, cytoskeletal calmodulin and titin-interacting RhoGEF)
- FNDC3B (fibronectin type III domain containing 3B)
- SF1 (splicing factor 1)
- RYR1 (ryanodine receptor 1)
- ACTN2 (actinin alpha 2)
- PYGM (glycogen phosphorylase, muscle associated)
- POMP (proteasome maturation protein)
- CHD4 (chromodomain helicase DNA binding protein 4)
- CUL4B (cullin 4B)
- CRYAB (crystallin alpha B)
- ASH2L (ASH2 like, histone lysine methyltransferase complex subunit)
- TSC22D2 (TSC22 domain family member 2)
- HK1 (hexokinase 1)
- SQSTM1 (sequestosome 1)
- MYBPC1 (myosin binding protein C1)
- CPSF6 (cleavage and polyadenylation specific factor 6)
- FHL1 (four and a half LIM domains 1)
- DNAJB6 (DnaJ heat shock protein family (Hsp40) member B6)
- TRIM63 (tripartite motif containing 63)
- ADAM2 (ADAM metallopeptidase domain 2)
- PKM (pyruvate kinase M1/2)
- ITGB5 (integrin subunit beta 5)
- ACTN1 (actinin alpha 1)
- PHGDH (phosphoglycerate dehydrogenase)
- LIMS1 (LIM zinc finger domain containing 1)
- SPEN (spen family transcriptional repressor)
- MED29 (mediator complex subunit 29)
- ENO1 (enolase 1)
- CDK2 (cyclin dependent kinase 2)
- RNF167 (ring finger protein 167)
- MYOM1 (myomesin 1)
- ANKRD1 (ankyrin repeat domain 1)
- MYBPC3 (myosin binding protein C3)
- CUL3 (cullin 3)
- PARD3 (par-3 family cell polarity regulator)
- ADRB2 (adrenoceptor beta 2)
- ABLIM1 (actin binding LIM protein 1)
- NTRK1 (neurotrophic receptor tyrosine kinase 1)
- MAP1LC3B (microtubule associated protein 1 light chain 3 beta)
- EXOSC10 (exosome component 10)
- FN1 (fibronectin 1)
- OPTN (optineurin)
- UBE2I (ubiquitin conjugating enzyme E2 I)
- SH3GLB1 (SH3 domain containing GRB2 like, endophilin B1)
- FSTL1 (follistatin like 1)
- RBM3 (RNA binding motif protein 3)
- MYPN (myopalladin)
- ANKRD2 (ankyrin repeat domain 2)
- UGP2 (UDP-glucose pyrophosphorylase 2)
- MCM2 (minichromosome maintenance complex component 2)
- ITGB1BP2 (integrin subunit beta 1 binding protein 2)
- ENO3 (enolase 3)
- NEB (nebulin)
- NEDD8 (NEDD8 ubiquitin like modifier)
- OBSL1 (obscurin like cytoskeletal adaptor 1)
- ACTN3 (actinin alpha 3)
- NEO1 (neogenin 1)
- ANK1 (ankyrin 1)
- JPH1 (junctophilin 1)
- SRSF2 (serine and arginine rich splicing factor 2)
- MED19 (mediator complex subunit 19)
- C1QTNF9 (C1q and TNF related 9)
- ARRB1 (arrestin beta 1)
- MAST2 (microtubule associated serine/threonine kinase 2)
- VAV2 (vav guanine nucleotide exchange factor 2)
- CEP57 (centrosomal protein 57)
- MYBPC2 (myosin binding protein C2)
- COPS5 (COP9 signalosome subunit 5)
- CLIP4 (CAP-Gly domain containing linker protein family member 4)
- AMOT (angiomotin)
- SMURF2 (SMAD specific E3 ubiquitin protein ligase 2)
- ANKRD23 (ankyrin repeat domain 23)
- ASF1B (anti-silencing function 1B histone chaperone)
- RAPGEF2 (Rap guanine nucleotide exchange factor 2)
- FHL2 (four and a half LIM domains 2)
- GABARAP (GABA type A receptor-associated protein)
- ANKRD28 (ankyrin repeat domain 28)
- CUL2 (cullin 2)
- VDAC1 (voltage dependent anion channel 1)
- ALB (albumin)
- SGCG (sarcoglycan gamma)
- DYSF (dysferlin)
- TLE3 (TLE family member 3, transcriptional corepressor)
